Actinobacillus suis: curated Gene Ontology annotations
Source: UniProt-GOA
Evidence codes: EXP inferred from experiment; ISS sequence or structural similarity

cell outer membrane (cellular component, GO:0009279)
- P80442 (Major outer membrane protein): located in, EXP PMID:8837386

extracellular region (cellular component, GO:0005576)
- appA (Hemolysin): located in, ISS

host cell plasma membrane (cellular component, GO:0020002)
- appA: located in, ISS
